PMC3006139__F6
Homo sapiens, Harmonizome dataset PFOCR Pathway Figure Associations 2024

Subversion of Innate Defenses by the Interplay between DENV and Pre-Existing Enhancing Antibodies: TLRs Signaling Collapse (Pathway Figure Optical Character Recognition, )

Study: PMC3006139
Link: https://pfocr.wikipathways.org/figures/PMC3006139__F6.html
Set type: pathway
Association: protein-pathway associations extracted from figures in published literature
Measurement: association by literature curation

Genes (10):
TIRAP, TLR7, IRAK4, TLR4, IRF7, TLR3, MYD88, TANK, NFKBIE, IRAK1
